# Leu-Enkephalin

Organism: Homo sapiens
Source: Probes & Drugs

Targets (4):
- OPRK1 (opioid receptor kappa 1): agonist; biochemical pActivity 6.0
- OPRD1 (opioid receptor delta 1): agonist; biochemical pActivity 8.7
- OPRL1 (opioid related nociceptin receptor 1): biochemical pActivity 6.0
- OPRM1 (opioid receptor mu 1): partial agonist; biochemical pActivity 8.1
